Organism: Caenorhabditis elegans
Source: WormBase phenotype annotations

Genes whose perturbation gives this phenotype (1):
- unc-36 (Voltage-dependent calcium channel unc-36): (allele) WB:WBVar00143063; (allele) WB:WBVar00143195

Phenotype: dopamine adaptation defective
Animals do not exhibit decreased responsiveness after prolonged or repeated exposure to dopamine.
Identifier: WBPhenotype:0000557
Parent terms: is a dopamine adaptation variant
